Organism: Homo sapiens
Source: Enrichr library Rare Diseases GeneRIF Gene Lists
Set type: genes associated with a disease
Resource: https://www.ncbi.nlm.nih.gov/gene/about-generif

Genes (156):
SLC29A1, PLA2G7, TYK2, PIGN, EYA1, ADAR, CYP2C19, SPRED1, SLC2A1, KCNJ2, TRPS1, CMA1, CRTC2, MSH2, PRDX4, TFAP2A, CYP1A2, IGF2BP3, TIMP2, NR3C1, ARPP21, AMH, DRD2, PCDH19, CNTNAP2,
CD14, MMP9, EPHA4, SERPINE1, PLA2R1, PHOX2B, GNAT1, STRADA, SRCAP, G6PC3, PRKAG1, FBN1, IL6, KMT2A, PPARGC1A, F5, ESR1, CD274, MRE11, HSPA12B, IGFBP7, MMACHC, NR2E3, ECT2, MPO,
IGF1, HTR2A, GGT1, TPSAB1, NRIP1, BBS1, CHAT, MAPT, FLT1, CBS, STAT3, ITLN1, MIR124-1, TNF, NLRP3, SLC12A3, GLUD1, GJB2, AGRN, FSHR, CBL, DNMT3A, CST3, F2, CRP,
GHRL, KCNJ11, AGTR1, TNNT2, LMNA, ACTN3, CFB, PRPH2, IL15, MLH1, NOG, NSD3, NPM1, RAD50, ICAM1, IKZF1, LBP, CFH, SCN2A, ABCA1, NBN, PCLO, SF3B1, AVP, ESR2,
C4BPA, PIN1, LEP, DPP4, APOE, FTO, SLC5A2, ANGPTL4, AGT, PCDH15, FANCE, VDR, AMHR2, FCGR1A, PADI4, CALCA, CHGA, CUL7, MUC16, BDNF, NR0B1, AIRE, VWF, RECQL4, MUC1,
TRPV4, LECT2, ADAMTS2, DOCK6, MMP3, IL17A, PDE6B, ESM1, CACNA1A, IL2RA, CD46, NTRK2, VEGFA, PPARG, OTX2, SLC26A4, CFI, HAMP, FLT3, SLC12A1, CXCL10, NPPA, NPPB, WWOX, SLC4A4,
SFMBT1, SDHB, CLASP2, CXCL13, KCNQ2, CLMP

Set: Good syndrome
